nuclear periphery (GO:0034399)
Caenorhabditis elegans, WormEnrichr library Coexpression Predicted GO Cellular Component 2018

Set type: genes predicted for the term from their co-expression with genes already linked to it

Genes (41):
ani-1, aspm-1, ctf-4, cyk-4, dna-2, drsh-1, efl-1, gld-3, glh-3, glp-1, gon-4, hcp-1, hcp-4, him-1, hira-1, hsr-9, icp-1, isw-1, lex-1, lin-35, mcm-4, mes-4, mre-11, mut-7, nasp-2,
nmy-2, npp-10, npp-15, plk-1, pold-1, pole-1, rad-51, rcor-1, rga-3, scc-1, sin-3, smc-4, tim-1, wago-1, wee-1.3, zen-4
